regulation of lung blood pressure
Homo sapiens, Gene Ontology annotations

The process that modulates the force with which blood travels through the lungs. The process is controlled by a balance of processes that increase pressure and decrease pressure.

Identifier: GO:0014916
Synonyms: regulation of pulmonary blood pressure
Parent terms: is a regulation of blood pressure
Child terms with annotated genes: positive regulation of lung blood pressure (2); negative regulation of lung blood pressure (1)
Aspect: biological process
Evidence codes: IEA electronic annotation; IMP mutant phenotype; ISS sequence or structural similarity

Genes annotated directly (1):
- BMPR2 (bone morphogenetic protein receptor type 2): involved in, IMP PMID:18364108; ISS; IEA

Further genes annotated to more specific terms (3):
MIR199A1, MIR27B, SMAD3
